Gene list: PMC8481886-Table 1.xlsx-A subsets-UC MSC Adipose Tissue MSC MSC
Species: Homo sapiens
Database: Enrichr library Rummagene transcription factors
Study: PMC8481886
Set type: gene sets mined from supplementary tables of open-access papers
Resource: https://rummagene.com/

Genes (20):
- ARHGAP20 (Rho GTPase activating protein 20)
- ATRX (ATRX chromatin remodeler)
- CCDC85A (coiled-coil domain containing 85A)
- CLEC14A (C-type lectin domain containing 14A)
- HOXB7 (homeobox B7)
- IL6ST (interleukin 6 cytokine family signal transducer)
- KCNE4 (potassium voltage-gated channel subfamily E regulatory subunit 4)
- KCNS3 (potassium voltage-gated channel modifier subfamily S member 3)
- KDM5C (lysine demethylase 5C)
- PEX26 (peroxisomal biogenesis factor 26)
- PTPRB (protein tyrosine phosphatase receptor type B)
- RAB11B (RAB11B, member RAS oncogene family)
- SCAF1 (SR-related CTD associated factor 1)
- SCN9A (sodium voltage-gated channel alpha subunit 9)
- SERPINB2 (serpin family B member 2)
- SHC3 (SHC adaptor protein 3)
- SLC22A15 (solute carrier family 22 member 15)
- TPK1 (thiamin pyrophosphokinase 1)
- ZEB1 (zinc finger E-box binding homeobox 1)
- ZNF641 (zinc finger protein 641)
